Organism: Danio rerio
Source: ZFIN single-gene phenotypes, by affected structure or process
Aspect: zebrafish anatomy

Genes whose perturbation gives this phenotype (7):
- kremen1 (kringle containing transmembrane protein 1): (absent) krm<tc227d/tc227d> ZDB-PUB-970210-21
- lef1 (lymphoid enhancer binding factor 1): (hypoplastic) lef1<nl2/nl2> (WIK/AB) ZDB-PUB-110901-9
- rspo2 (R-spondin 2): (aplastic) rspo2<js201/js201> ZDB-PUB-141203-53
- hoxa13a (homeobox A13a): (decreased length) hoxa13a<ch307/ch307> ZDB-PUB-160818-2
- hoxa13b (homeobox A13b): (decreased length) hoxa13b<ch308/ch308> ZDB-PUB-160818-2
- evx1 (even-skipped homeobox 1): (joint absent) evx1<i232/i232> (TL) ZDB-PUB-110518-28; (undivided) evx1<i232/i232> (TL) ZDB-PUB-110518-28
- tbx5a (T-box transcription factor 5a): (decreased amount) WT + MO3-tbx5a ZDB-PUB-030115-4

Phenotype: pectoral fin lepidotrichium
Lepidotrichium which is part of the pectoral fin, forming the pectoral fin skeleton and articulating with the pectoral radials.  A pectoral lepidotrichium is composed of two hemitrichia that surround bundles of actinotrichia distally.
Identifier: ZFA:0001551
Synonyms: pectoral fin lepidotrichia; pectoral fin ray
Parent terms: is a lepidotrichium; part of pectoral fin skeleton
